# mir-204

Organism: Mus musculus
Source: miEAA, miRBase Family precursor

microRNAs (2):
- mmu-mir-211
- mmu-mir-204
